SRF 21415370 ChIP-Seq HL-1 Mouse
Mus musculus, Enrichr library ChEA 2022

Study: PMID:21415370
Set type: target genes near binding peaks of a transcription factor in ChIP experiments
Resource: https://maayanlab.cloud/chea3/

Genes (1001):
Tjp2, Adamts5, Tctn2, Fcf1, Rad51c, Ciao1, Rnd1, Tmem135, Polh, Wrn, Prmt1, Txnl1, Serac1, Cd47, Usp48, Acin1, Dad1, Troap, Mynn, Fbxo4, Aars2, Birc6, Leo1, Cst6, Adck1,
Atp6v1e1, Bloc1s3, Ube2d1, Eif2ak4, Nsun4, Rab30, Pde4b, Slc46a3, Psmb5, Tor1aip2, Gm2a, Phkb, Ostf1, Gdpd1, Exoc3, Agtrap, Ift122, Dhrs1, Trim55, Mfn1, Atp10d, Bbs9, Myl4, Coq9, Cdk5rap1,
Pacsin3, Traf5, Cttnbp2nl, Fanci, Rexo2, Rgs6, Rufy1, Vps33a, Ppp1r7, Pnpla3, Gabpb2, Ctsa, Baz2a, Cct6a, Cdc6, Ranbp10, Apaf1, Trim36, Filip1, Pkd2l2, Tbl3, Dnajc10, Sars2, Rilp, Smyd4,
Tusc3, Snx21, Ddx17, Wdr74, Mpi, Vcpip1, Crebl2, Ccdc87, Pomgnt1, Tpp1, Lrpprc, Ttn, Mrps27, Abr, Top1, Scamp2, Wsb2, Rras2, Serinc3, Taf8, Gpatch4, Nfe2l1, Sesn1, Phf5a, Alg14,
Eaf1, Bad, Tmco6, Fxn, Rbbp9, Rpp14, Timm44, Sfxn4, Def8, Zcchc9, Mitd1, Mapkap1, Lyrm1, Crbn, Mthfr, Ints3, Atf2, Chchd2, Prpf38a, Senp8, Nova2, Wdr55, Parp2, Tgds, Wbp1,
Sorl1, Zfp28, Pfn4, Wnt10a, Rnf168, Triobp, Slc27a1, Tbc1d23, Ptdss1, Wnt11, Mrpl44, Nmnat3, Exosc5, Alg11, Fem1c, Tph1, Cdc25a, Ddx5, Gpatch3, Clic1, Nrm, Pnpo, Ocel1, Nat10, Rab11b,
Ing1, Itfg2, Slc1a4, Dnajc4, Tmem115, Chek1, Gchfr, Srp14, Ckmt2, Ivd, Znhit2, Smpdl3b, Rpusd3, Gas2, Srpk2, Lcorl, Slc43a2, Scamp4, Exoc1, Mogat1, Add1, Srebf1, Tbc1d17, Snapc2, Dhrs4, Wdr33,
Ubfd1, Ccnl1, Mccc2, Rpl37a, Ndufa5, Pex3, Tnfrsf12a, Toe1, Armc7, Mtfmt, Gmpr2, Hsdl2, Eral1, Ampd2, Ppt1, Htra1, Alad, Usp8, Rcl1, Rpl7l1, Brip1, Tmem33, Arhgap12, Abhd6, Ubiad1,
Rpl9, Rnaseh1, Pnpt1, Bcl2l12, Aph1b, Krr1, Mboat2, Ptcd3, Trim39, Lrrcc1, Stom, Anxa5, Gpr108, Csnk2b, Rrm2b, Afmid, Angel2, Dennd4b, Zscan22, Parn, Pyroxd1, Mrps15, Acadvl, Dars2, Pfas,
Sf3b2, Immt, Bola3, Megf9, Rarb, Acadsb, Tfb2m, Smyd3, Farsb, Chchd6, Ndufa12, Prmt2, Arl15, Edem2, Trim72, Lgals8, Pax3, Nolc1, Mms19, Tgoln2, Sumf1, Pon3, Smarca2, Fbxl8, Tmem43,
Arhgef10, Dpm3, Tmem11, Smg6, Rab33b, Usp4, Jmjd4, Gnl3, Adamts10, Slc16a5, Rps6kc1, Polr2i, Nsun5, Pard6a, Scfd2, Ift140, Mybbp1a, Itga2b, Rsrc1, Tmem87a, Mettl8, Mpv17l, Zmym1, Gmfb, Zscan21,
Ech1, Sirt6, Tmem14c, Tbccd1, Ncapd3, Fech, Abcb10, Ccdc88c, Serpinb9, Cbx5, Myg1, Pms2, Prpf6, Spag7, Tsga10, Txndc9, Gart, Dctn6, Csad, Zmat5, Slc35b2, Samhd1, Mtrf1, Lyrm7, Gpx4,
Rab27a, Galnt11, Gemin6, Cops4, Rrp12, Ppp1r11, Nadsyn1, Ppfia1, Dhodh, Kbtbd7, Dixdc1, Sdha, Spcs3, Rpn1, Rtn4ip1, Plekha7, Surf1, Pfdn5, Tmed10, Abce1, Pex1, Anapc2, Tor2a, Bst2, Rab1b,
Foxred1, Zc3h8, Cd274, Il15ra, Slc20a1, Ddx54, Lrch1, Banf1, Ube2l6, Lipt1, Ipo11, Ccrl2, Mrpl27, Polr3gl, Fnbp4, Actc1, Gak, Pik3c3, Osgepl1, Ablim1, Cutc, Dstn, Cdkn1b, Ensa, Irgq,
Gng2, Cstb, Btbd10, Pfkfb2, Slc2a6, Uros, Mat2b, Sidt1, Rplp2, Commd7, Scoc, Ttc32, Siae, Nudt5, Rasal2, Ogg1, Lgals9, Plekha4, Polr1e, Ncoa4, Cox4i1, Rasa4, Atp6v1b2, Psmd7, Sec13,
Neurl2, Pecr, Psmd8, Ik, Rbm19, Bysl, Wdr6, Htra2, Abcf3, Pkig, Ube4b, Tpr, Nme3, Coil, Wwtr1, Amdhd2, Fastk, Lsm5, Tprkb, Prim2, Otud6b, Prdx2, Eif3m, Dmtf1, Frrs1,
Shmt1, Acat1, Pop1, Bloc1s2, Nsmce1, Zranb3, Hmbox1, Il17d, Tpmt, Ptpn21, Tyw2, Brd4, Stk36, Stoml1, Psmg3, Dnajc18, Cbr4, Ppp6c, Dmap1, Slirp, Adprhl1, Pigl, Rpp30, Nol6, Il15,
Lig4, Oxa1l, Pdcd2, Nr2c2, Mns1, Ormdl3, Acbd5, Nosip, Fntb, Tmem116, Fbxl13, Il6, Tspan12, Cav1, Pcid2, Top3b, Xrcc6, Vkorc1, Bicd1, Abhd14a, Sec22a, Sh3yl1, Arhgap18, Ilf2, Dtd1,
Phkg1, Cd151, Trappc6a, Tmem128, Gtpbp6, Insr, Edem1, Pim1, Klf7, Tsfm, Cct6b, Etv4, Epha3, Ezh2, Cbll1, Ucp2, Apobec2, Vps52, Nktr, Rad18, Actr8, Sac3d1, Rnf185, Cuedc2, Tasp1,
Nol8, Stat3, Slc41a1, Tspyl5, Lactb2, Ext2, Tsnaxip1, Ankrd12, Stat2, Farsa, Esd, Elp2, Samd5, Tomm7, Slc15a4, Nqo2, Mon1a, Smpd2, Esrrg, Ptcd1, Dnajb9, Ggcx, Mga, Riok2, Setx,
Armc6, Cyb561d1, Tatdn1, Nfs1, Fuz, Rasgrp3, Rps3a1, Creb1, Scamp3, Ttf2, Ldlr, Fryl, Psmc5, Utp18, Rfc3, Larp4, Lmna, Dph3, Ifrd2, Tmem67, Ahnak, Ttc27, Prkce, Etfb, Rasl10b,
Abhd8, Mus81, Pef1, Ccdc15, Rcn2, Pde4dip, Sardh, Gpr107, Snapc1, Polr2g, Rab23, Nedd4l, Clptm1l, Utrn, Dbndd2, Ube2s, Gata5, Epb41l5, Prkcsh, Mon1b, Oxsm, Ddx19a, Scpep1, Cav3, Tuba1c,
Atg5, Slc29a3, Apex1, Fis1, Klf6, Prx, Klhl9, Kazald1, Pcdh7, Polm, Arhgef19, Pigyl, Vrk3, Ccndbp1, Kptn, Pycr2, Mettl3, Sgms1, Golim4, Mxi1, Slc12a7, Pcmtd2, Slc35b3, Axl, Os9,
Nubp2, Fbxl6, Jmjd1c, Polr3h, Suclg1, Aip, Tmem70, Zfp14, Usp39, Tmem109, Dhx40, Hand2, Clta, Bub1b, Map3k8, Saal1, Bckdha, Atg7, Ak1, Lias, Dhx38, Herc1, Dnajc12, Zdhhc17, Tm9sf4,
Cisd1, Dhfr, Pdia5, Palb2, Tfpt, Cyfip1, Per1, Ephx1, Snx17, Aff1, Trim28, Tas1r1, Tfdp2, Rnf13, Abra, Tfdp1, Tbce, Eif2s2, Abcd4, Rpl26, Dtymk, Sufu, Adam15, Slc8a1, Rfx5,
Dusp12, Pitrm1, Eed, Tmem101, Hdac10, Prpf4, Aga, Mdc1, Obsl1, Vps41, Ndufb8, Polr2a, Acbd6, Taf6l, Tubgcp5, Dpagt1, Zc3h11a, Tssc4, Tmem60, Myl1, Smc6, Mmachc, Cdca8, Nucb1, Coq7,
Rfesd, Rbm15, Fgfr1, Eef1g, Tnfaip1, Lap3, Iqgap3, Stxbp2, Sf3b5, Slc25a20, Fkbp15, Ier5, Tfb1m, Snx11, Dnajc14, Cry2, Slc3a2, Eme2, Eef1a2, Snx16, Rsu1, Arl6ip5, Atp6v0e2, Alms1, Slc2a9,
Ak2, Shprh, Mocs2, Ube2d3, Ddx59, Atf4, Slc31a1, Plekha2, Tmem183a, Unc50, Pde2a, Napg, Tbrg1, Ldb3, Acbd4, Hadhb, Srr, Ift56, Rad51, Tbc1d13, Nisch, Cep63, Hadha, Epha4, Colec12,
Lss, Kif15, Als2, Med7, Cct5, Pdcl, Usp14, Numbl, Ddx18, Pisd, Pnkd, Hook2, Rbm4, Tmem38b, Mcl1, Exosc3, Tulp3, Kcnab3, Tcf25, Vps4b, Srprb, Fzd8, Txnrd1, Gtf3c2, Cks1b,
Wdr73, Zswim1, Gpaa1, Xrn1, Tsen54, Gmps, Homer1, Slc25a32, Rasl11a, Xylb, Snx27, Dnajc17, Lin37, Aox1, Polr3g, Aldh9a1, Tex10, Smpd1, Srxn1, Ube4a, Mllt3, Smyd1, Psmf1, Zfp1, Cited2,
Mcm7, Ndufc1, Trim41, Sdad1, Frg1, Add2, Fbxo9, Sec24c, Cab39l, Cox6a2, Slc39a9, Tmem168, Pih1d2, Ndufa7, Ppox, Ccdc97, Nsl1, Oxr1, Ap1m1, Tnnt2, Ctdspl2, Qrich1, Gcc1, Adora1, Mad2l1bp,
Mpz, Ppp2r5c, Ctsf, Spats1, Top1mt, Pa2g4, Klrg2, Steap2, Rpusd2, Higd2a, Zc3h12a, Eif5b, Klhl18, Esr2, Setd6, Med28, Sumo3, Fbl, Lrpap1, Ggps1, Tmem160, Cog5, Ubap1, Drc2, Creg1,
Clu, Sema3g, Ogdh, Aldh4a1, Rbm43, Gins3, Dgka, Sdccag8, Tut1, Klf3, St6galnac4, Myo18a, Txndc17, Galt, Prdm9, Prim1, Pex7, Akt2, Lsm2, Rabif, Rrp1b, Rnasel, Man1b1, Tmem9, Ccdc138,
Slc27a3, Nudt14, Slc25a37, Poldip3, Ccdc86, Gpa33, Gss, Dtwd1, Polr2f, Btd, Prss36, Extl2, Slc25a26, Mcfd2, Exosc7, Grb2, Acyp2, Setmar, Napb, Churc1, Hsp90ab1, Mphosph10, Gpr88, Frmd4a, Mrrf,
Urod, Arid5b, Itga1, Mad1l1, Prkab2, Ccng2, Sfxn5, Rtn3, Tyk2, Thtpa, Ercc3, Tacc3, Comtd1, Inpp5b, Zkscan1, Mapkapk3, Eml1, Nek1, Serinc1, Ect2, Synj2, Heatr1, Acp6, Hira, Gpt2,
Ldha, Nicn1, Snrpa, Bbs2, Idi1, Rab13, Syne1, Tapbp, Katnal2, Arhgap1, Crcp, Acad8, Rad9b, Magi1, Nxt1, Spr, Hmgcl, Aspscr1, Dexi, Atp6v0c, Arl4a, Spats2, Eif2ak2, Rnd2, Stat6,
Cryab, Zfyve19, Dtx3l, Trap1, Bud31, Ttf1, Ogfod1, Cript, Sema3a, Rrp15, Gstp1, Larp7, Scrn2, Pbxip1, Ccdc142, Mnat1, Myh10, Zcchc17, Chd9, Nfe2l2, Tmem176a, Ass1, Med31, Top3a, Nagk,
Atf7, Nfyb, Bcas2, Fbxl18, Mapk9, Eif3d, Dhx15, Atp10a, Qsox2, Gusb, Stag1, Ddx42, Ubp1, L3mbtl2, Srp72, Raf1, Gnai3, Ttll5, Pafah2, Actr6, Gtf2e1, Trappc2l, Ddx10, Pigx, Phldb3,
Atg9b, Slc67a2, Ttc1, Eif2ak1, Zfp90, Nudt6, Tra2a, Gsto1, Hltf, Pfdn2, E2f7, Exosc4, Ptrh2, Sec61a1, Bsg, Gstm1, Rhof, Pdss1, Ipo8, Rnf122, Poli, Cct2, Eif3k, Slc33a1, Gdf6,
Rsl1d1, Pcmtd1, B9d2, Klf13, Slc12a6, Lrrc27, Golga7, Lyar, Stx8, Serf2, Snupn, Stx17, Oat, Naglu, Gdf15, Nudt19, Stk11ip, Coq10b, Abcc5, Ccnb2, Bak1, Actr3, Narf, Cstf2t, Eef2
